PURB (purine rich element binding protein B)
Homo sapiens, ChEA3 tissue library, heart

Content: genes co-expressed with the factor in samples of this tissue

Co-expressed genes (300):
FEM1B, ZFYVE16, TASOR, VPS54, CCNT2, RBAK, MAPK8, IREB2, SIKE1, ZDHHC17, MOB1B, RAPGEF2, KLF12, JMJD1C, ZNF776, NR2C2, MARCHF6, SMU1, ZNF12, ITCH, PTAR1, PANK3, DCUN1D4, KBTBD2, CAPN7,
SMAD5, TOP2B, PRP4K, ICE2, ATF7IP, DZIP3, EPC2, PPP4R3A, LNX2, PJA2, ELF2, STAG1, ATF2, BMPR1A, IFT88, VIRMA, KMT5B, NHLRC3, KIAA1143, SPIN1, ZNF644, MLH3, ZKSCAN8, BTBD7, FOXJ3,
SLK, PTBP2, ARL10, ZNF704, ZNF652, ZBTB44, MPHOSPH9, ABI2, MYSM1, ATM, MAP3K2, CDK19, NUP58, PDS5B, LIN54, THAP5, SCAF11, ZBTB34, HECTD2, FAM135A, KLHL15, ZNF507, LATS1, DOP1A, ZBTB5,
NUFIP2, ATL2, ARL5B, SF3B1, LMBR1, ZBTB26, ZNF606, CSRNP3, ZNF518B, KCTD3, BRAF, WDR35, ZFR, DGKH, MPDZ, ZNF33A, PKN2, ZNF594, PIK3CA, TUT4, ZNF697, LRRC40, ZNF770, TMEM106B, CGGBP1,
SOS1, CEP57, BDP1, ARFGEF1, CEP295, VPS35, LRP6, SMC5, WAPL, GARRE1, CMTR2, RNF38, SP4, WASL, ZBTB10, YOD1, YIPF6, OTUD4, SNX13, ZNF254, SETDB2, UBXN7, PIK3R4, ZDBF2, SEPSECS,
UFL1, TMEM170B, SUDS3, MKLN1, TNKS, ARMC8, LEMD3, ATP11B, SENP5, POLR2B, LZIC, SPATA7, EMSY, WDR48, CNOT6, FBXW2, THAP12, CASD1, FANCL, AGO4, MEF2A, RBM26, RBM27, SPAST, ZNF84,
ELMOD2, RLF, U2SURP, OGA, MBOAT2, RNF19A, ATE1, C9orf72, HSDL1, SECISBP2L, IPO7, GPALPP1, CFAP418, SETX, JMY, MAP2K4, FMR1, PBX1, TRPC1, ZMYM5, ESCO1, ICE1, GUF1, ZNF138, TIA1,
GPSM2, APPBP2, HACE1, CCDC88A, SAMTOR, ZFX, SENP7, CENPC, INTS2, CEP290, DESI2, RAPGEF6, CRNKL1, GPATCH2, PALS1, ANGEL2, LNPK, OGT, SYDE2, CAMSAP1, UBR1, MIB1, EFCAB7, PIBF1, RCBTB1,
MATCAP2, NEK1, BTAF1, TSNAX, RSBN1, THUMPD1, TXNDC16, LANCL1, CDK13, DYRK1A, TBC1D5, ZNF449, ARL14EP, KIAA1586, CEP43, ZNF451, NPHP3, ZBTB33, ULK2, GCFC2, MED17, HECTD1, XIAP, SNRNP48, NPAT,
MBTD1, NIPBL, NUDT21, ZNF329, ZNF654, MRPL42, MANEA, MSL2, MAPK1, PCM1, ZBTB6, NCBP1, TEAD1, MED23, SEC24B, STK3, CEP95, PRPF39, TRPM7, ZBTB41, SEPTIN10, RNF144A, UBN2, RANBP2, MTPAP,
ZNF426, DMTF1, PYGO1, BOD1L1, EEIG2, AKAP11, RRP15, GAS2L3, NAPB, SPG11, ZC2HC1A, ITSN2, EDNRA, CILK1, OTUD3, SAXO6, RP11-437B10.1, CPSF6, TRAPPC6B, QSER1, SETD2, ZNF844, CDKAL1, PAN3, ZNF320,
DDX17, AEBP2, ZNF510, ZNF260, FBXO34, EPM2AIP1, MAGI3, MAP4K3, FCHO2, DNAJC18, ZNF480, USP1, DICER1, RBMXL1, AP5M1, LIN7A, NBAS, ZCCHC14, N4BP1, ZKSCAN3, TP53BP1, LRCH1, TMTC2, ALG9, BBS10
